Myeloid cell, Breast, Triple-negative breast cancer
Homo sapiens, CellMarker 2.0

Cell Ontology: CL:0000763
Papers: Stromal cell diversity associated with immune evasion in human triple-negative breast cancer. The EMBO journal 2020 (PMID 32790115)
Tissue: Breast
Condition: Triple-negative breast cancer

Marker genes (1):
- CD68 (CD68 molecule): experiment (PMID 32790115)
